Organism: Mus musculus (genes given as human orthologs)
Source: Harmonizome dataset MPO Gene-Phenotype Associations
Set type: phenotype
Association: gene-phenotype associations from phenotyping studies of knockout mice
Measurement: association by various assays depending on phenotype

Genes (155):
A2M, ABCB11, ABCB4, ABCC2, ABCG5, ACAN, ACOX1, ACVRL1, AGPAT2, AHR, ALMS1, AMACR, ANGPTL3, ANK1, APC, ARG1, ARID4A, ASIP, ASXL1, ATP8B1, BBS4, BCKDK, BHLHA15, BHMT, BPNT1,
BSCL2, CAV1, CBS, CCR2, CLCA2, COL1A1, CTSA, CTSG, CUL3, CYBRD1, CYP11B2, CYP19A1, CYP1A1, DECR1, DLK1, DNAJC15, ENTPD5, ESR2, FABP2, FADS2, FAS, FASLG, FECH, FFAR4, FGF21,
FOXP3, G6PC1, GBA1, GNMT, GPI, GPR12, GRB10, GSTZ1, GTF2IRD1, HADHA, HNF1A, IFITM1, IGF2, IGF2R, IGFBP2, IGFBP3, IL1R1, INSR, IRF8, JAK1, KIFAP3, KLF3, KLF6, KMT2A, KMT2B,
KRT18, LACTB2, LDHA, LDLR, LEP, LEPR, LGMN, LIPA, LPIN1, LTA, MARVELD2, MAT1A, MC4R, MLXIPL, MTSS1, NCOA6, NDFIP1, NEIL1, NF2, NLRP3, NOS3, NPBWR1, NPC1, NPY6RP, NR1H3,
NR1H4, OCA2, OPA3, OSMR, OTC, PAPPA2, PCK1, PDCD1, PEX7, PKD2, PKHD1, POMC, PPARA, PPARG, PPARGC1B, PPT2, PREP, RASGRP1, RDH16, SC5D, SCG5, SCP2, SEC61A1, SERPINA12, SGSH,
SIRT7, SLC13A1, SLC37A4, SLC5A10, SMAP1, SMG1, SMPD1, SOCS1, SOD2, SPI1, SPTA1, SPTB, STAT5B, STEAP4, STK11, STX2, TET2, TNF, TNFRSF11A, TP53, TRAF6, TSC1, TTC7A, TXNIP, UACA,
UROS, WHRN, WNT5A, XYLT2, ZDHHC13

Set: enlarged liver
Abnormally increased size of the liver. (Human Phenotype Ontology, HP_0002240)
Link: http://www.informatics.jax.org/searches/Phat.cgi?id=MP:0000599
